Neotamias durangae: curated Gene Ontology annotations
Source: UniProt-GOA
Evidence codes: ISS sequence or structural similarity

mitochondrial inner membrane (cellular component, GO:0005743)
- MT-CYB (Cytochrome b): located in, ISS
